Organism: Gallus gallus
Source: Gene Ontology annotations
Aspect: biological process
Evidence codes: IEA electronic annotation

Genes annotated directly (1):
- IL6R (interleukin 6 receptor): involved in, IEA

GO term: positive regulation of glomerular mesangial cell proliferation
Any process that increases the frequency, rate or extent of glomerular mesangial cell proliferation.
Identifier: GO:0072126
Parent terms: is a regulation of glomerular mesangial cell proliferation; is a positive regulation of cell proliferation involved in kidney development
Regulates: positively regulates glomerular mesangial cell proliferation
